Set: Multiple Endocrine Neoplasia Type 1
Species: Homo sapiens
Database: Harmonizome dataset HuGE Navigator Gene-Phenotype Associations
Description: An autosomal dominant disease that has_material_basis_in a mutation in the MEN1 tumor suppressor gene and is characterized by over active endocrine glands frequently involving tumors of the parathyroid glands, the pituitary gland, and the pancreas. (Human Disease Ontology, DOID_10017)
Set type: phenotype
Association: gene-phenotype associations by automated GWAS curation
Measurement: genetic association by text-mining

Genes (12):
- AIP (AHR interacting HSP90 co-chaperone)
- CDC73 (cell division cycle 73)
- CDKN1A (cyclin dependent kinase inhibitor 1A)
- CDKN1B (cyclin dependent kinase inhibitor 1B)
- CDKN1C (cyclin dependent kinase inhibitor 1C)
- CDKN2A (cyclin dependent kinase inhibitor 2A)
- CDKN2B (cyclin dependent kinase inhibitor 2B)
- CDKN2C (cyclin dependent kinase inhibitor 2C)
- CDKN2D (cyclin dependent kinase inhibitor 2D)
- CTNNB1 (catenin beta 1)
- MEN1 (menin 1)
- PRKAR1A (protein kinase cAMP-dependent type I regulatory subunit alpha)
